Organism: Homo sapiens
Source: EHMN, ConsensusPathDB

Genes (66):
NUP88, ALDH9A1, DLAT, ALDH1B1, ALDH3A1, PDHA1, PCK1, NUP62, SLC16A1, NUP210, ME2, PFKP, PGK2, NUP107, PC, NUP43, PGAM1, DLD, RANBP2, GPI, HK1, G6PC1, SLC16A7, NUP35, NUP54,
NUP93, AKR1A1, NUP214, ME3, NUP98, NUP188, ALDOB, NUP85, NUP210L, SLC25A1, SLC16A3, NUP37, PFKL, ALDH7A1, PDHX, NUP205, NUP50, PDHA2, NUP42, PFKFB1, NUP62CL, ADHFE1, SLC25A10, NUP155, CS,
SLC16A8, PCK2, NUP160, NUP58, ENO2, PFKM, ENO1, NUP153, NUP133, ENO3, PKM, ME1, ALDH2, PDHB, ACOT12, ACSS1

Pathway: Glycolysis and Gluconeogenesis
